GO term: central nervous system neuron axonogenesis
Species: Rattus norvegicus
Database: Gene Ontology annotations
Description: Generation of a long process from a neuron whose cell body resides in the central nervous system. The process carries efferent (outgoing) action potentials from the cell body towards target cells.
Identifier: GO:0021955
Parent terms: is a axonogenesis; part of central nervous system neuron development
Child terms with annotated genes: central nervous system projection neuron axonogenesis (31); central nervous system interneuron axonogenesis (1); efferent axon development in a lateral line nerve (1)
Aspect: biological process
Evidence codes: IBA biological aspect of ancestor; IEA electronic annotation; IMP mutant phenotype; ISO sequence orthology; ISS sequence or structural similarity

Genes annotated directly (6):
- Arhgap35 (Rho GTPase activating protein 35): involved in, ISS; IEA; ISO
- B4galt5 (beta-1,4-galactosyltransferase 5): involved in, IEA; ISO
- B4galt6 (beta-1,4-galactosyltransferase 6): involved in, ISS; IEA; ISO
- Prkca (protein kinase C, alpha): involved in, IMP PMID:18062921
- Pten (phosphatase and tensin homolog): involved in, ISO
- Spast (spastin): involved in, IBA

Genes annotated directly: acts upstream of or within, ISO (5):
Arhgef28, Atg7, Chrnb2, Ndel1, Ptk2

Further genes annotated to more specific terms (32):
Adarb1, Bhlhe22, Cdh11, Dcc, Dclk1, Dcx, Draxin, Epha4, Ephb1, Ephb2, Ephb3, Fbxo45, Gli2, Kifbp, Mycbp2, Nfib, Nin, Nr2e1, Nr4a2, Pafah1b1, Phox2b, Plxna4, Prdm8, Scn1b, Slit2,
Spg11, Sptbn4, Szt2, Tctn1, Tsku, Wdr47, Zeb2
